# NOMO2

Organism: Homo sapiens
Source: miEAA, NPInter mature

microRNAs (8):
- hsa-miR-140-3p
- hsa-miR-21-3p
- hsa-miR-3116
- hsa-miR-342-3p
- hsa-miR-383-5p
- hsa-miR-4258
- hsa-miR-489-3p
- hsa-miR-570-3p
